microRNA set: GO0050805 negative regulation of synaptic transmission
Species: Homo sapiens
Database: miEAA, miRWalk GO mature

microRNAs (17):
- hsa-miR-335-5p
- hsa-miR-21-5p
- hsa-miR-935
- hsa-miR-124-3p
- hsa-miR-92b-3p
- hsa-miR-26b-5p
- hsa-miR-30a-5p
- hsa-let-7b-5p
- hsa-miR-328-3p
- hsa-miR-30d-5p
- hsa-miR-877-3p
- hsa-miR-34a-5p
- hsa-miR-148b-3p
- hsa-miR-30e-5p
- hsa-miR-181a-5p
- hsa-miR-1-3p
- hsa-miR-98-5p
